increased RNA level during cellular response to purvalanol A
Schizosaccharomyces pombe, PomBase single-locus phenotype annotations

A cell phenotype observed in the vegetative growth phase of the life cycle in which the amount of RNA measured in a cell during a cellular response to purvalanol A is higher than normal. Total RNA or a specific RNA may be affected.

Identifier: FYPO:0001685
Synonyms: increased RNA level during cellular response to purvalanol A during vegetative growth; increased transcript level during cellular response to purvalanol A
Parent terms: is a increased RNA level during vegetative growth

Genes whose perturbation gives this phenotype (1):
- pap1 (DNA-binding transcription factor, oxidative stress-responsive Pap1/Caf3): pap1delta (deletion, quantitative PCR) PMID:22840777
